# positive regulation of mitochondrial transcription

Organism: Bos taurus
Source: Gene Ontology annotations
Aspect: biological process
Evidence codes: IEA electronic annotation; ISS sequence or structural similarity

Any process that activates or increases the frequency, rate or extent of transcription occurring in the mitochondrion.

Genes annotated directly (2):
- SIRT3 (sirtuin 3): involved in, IEA
- TEFM (transcription elongation factor, mitochondrial): involved in, ISS; IEA

Identifier: GO:1903109
Synonyms: positive regulation of transcription from mitochondrial promoter; up regulation of mitochondrial transcription; up regulation of transcription from mitochondrial promoter; up-regulation of mitochondrial transcription; up-regulation of transcription from mitochondrial promoter; upregulation of mitochondrial transcription
Parent terms: is a positive regulation of DNA-templated transcription; is a regulation of mitochondrial transcription
Regulates: positively regulates mitochondrial transcription
